GO0043304 regulation of mast cell degranulation
Homo sapiens, miEAA, miRWalk GO mature

microRNAs (16):
- hsa-miR-125a-5p
- hsa-miR-222-3p
- hsa-miR-1-3p
- hsa-miR-331-3p
- hsa-miR-155-5p
- hsa-let-7b-5p
- hsa-miR-10a-5p
- hsa-miR-24-3p
- hsa-miR-17-5p
- hsa-miR-185-5p
- hsa-miR-26b-5p
- hsa-miR-320a-3p
- hsa-miR-423-5p
- hsa-miR-128-3p
- hsa-miR-335-5p
- hsa-miR-744-5p
